Organism: Mus musculus
Source: miEAA, miRTarBase mature

microRNAs (1):
- mmu-miR-15a-5p

microRNA set: Glrp1
